Organism: Arabidopsis thaliana
Source: Gene Ontology annotations
Aspect: biological process
Evidence codes: IDA direct assay; IMP mutant phenotype

Genes annotated directly (2):
- ALDH5F1 (aldehyde dehydrogenase 5F1): acts upstream of or within, IDA PMID:10517851; IMP PMID:15642352
- POP2 (Pyridoxal phosphate (PLP)-dependent transferases superfamily protein): acts upstream of or within, IMP PMID:12859897; IMP PMID:23148892

GO term: GABA shunt
The chemical reactions and pathways resulting in the formation of succinate from L-glutamate via gamma-aminobutyrate (GABA), bypassing two steps of the TCA cycle. It operates through the sequential conversion of glutamate to GABA by glutamate decarboxylase, transamination of GABA to succinic semialdehyde by GABA transaminase, and oxidation of succinic semialdehyde to succinate by succinate semialdehyde dehydrogenase.
Identifier: GO:0006540
Synonyms: 4-aminobutyrate shunt; gamma aminobutyrate shunt; gamma-aminobutyrate shunt; glutamate decarboxylation to succinate
Parent terms: is a succinate metabolic process; is a glutamate metabolic process; is a proteinogenic amino acid metabolic process
